autoinflammatory disease, X-linked
Homo sapiens, GenCC gene-disease validity submissions

Identifier: MONDO:0800129

Genes (1):
- IKBKG (inhibitor of nuclear factor kappa B kinase regulatory subunit gamma): strong (x-linked, PanelApp Australia) PMID:31874111 PMID:35289316; supportive (x-linked recessive, Orphanet) PMID:31874111 PMID:35289316
